# B9D1

Organism: Homo sapiens
Source: Harmonizome dataset Pathway Commons Protein-Protein Interactions
Set type: interacting protein
Association: protein-protein associations from low-throughput or high-throughput protein-protein interaction data
Measurement: association by data aggregation

B9 protein domain 1. This gene encodes a B9 domain-containing protein, one of several that are involved in ciliogenesis. Alterations in expression of this gene have been found in a family with Meckel syndrome. Meckel syndrome has been associated with at least six different genes. This gene is located within the Smith-Magenis syndrome region on chromosome 17. Three alternatively spliced transcript variants that encode different proteins have been described for this gene. [provided by RefSeq, Aug 2011] (NCBI Entrez Gene Database, 27077)

Genes (4):
NRF1 UBC LIG4 EXOSC10

Link: http://www.ncbi.nlm.nih.gov/gene/27077
